# hypotrichosis 8

Organism: Homo sapiens
Source: GenCC gene-disease validity submissions

Genes (1):
- LPAR6 (lysophosphatidic acid receptor 6): strong (autosomal recessive, Ambry Genetics); strong (autosomal recessive, Labcorp Genetics (formerly Invitae)) PMID:18297070 PMID:18297072; strong (autosomal recessive, G2P) PMID:31077348

Identifier: MONDO:0010206
